Gene set: rnf20
Organism: Homo sapiens
Source: Harmonizome dataset GeneRIF Biological Term Annotations
Set type: biological term
Association: gene-biological term associations from literature-supported statements describing functions of genes
Measurement: association by literature curation
ring finger protein 20, E3 ubiquitin protein ligase. The protein encoded by this gene shares similarity with BRE1 of S. cerevisiae. The protein encoded by this human gene is an E3 ubiquitin ligase that regulates chromosome structure by monoubiquitinating histone H2B. This protein acts as a putative tumor suppressor and positively regulates the p53 tumor suppressor as well as numerous histone H2A and H2B genes. In contrast, this protein also suppresses the expression of several protooncogenes and growth-related genes, including many genes that are induced by epidermal growth factor. This gene selectively suppresses the expression of some genes by interfering with chromatin recruitment of transcription elongation factor SII (TFIIS). [provided by RefSeq, Feb 2012] (NCBI Entrez Gene Database, 56254)

Genes (7):
- KMT2A (lysine methyltransferase 2A)
- RNF40 (ring finger protein 40)
- SMURF2 (SMAD specific E3 ubiquitin protein ligase 2)
- H2BC21 (H2B clustered histone 21)
- RNF20 (ring finger protein 20)
- TCEA1 (transcription elongation factor A1)
- SSRP1 (structure specific recognition protein 1)
